microRNA set: CGAGGAG
Species: Homo sapiens
Database: miEAA, miRBase Seed family mature

microRNAs (2):
- hsa-miR-151b
- hsa-miR-151a-5p
